Organism: Rattus norvegicus
Source: Rat Genome Database disease ontology annotations
Evidence codes: ISO sequence orthology

Genes annotated directly (1):
- Cep78 (centrosomal protein 78): ISO from ClinVar PMID:25741868

Further genes annotated to more specific terms (1):
Cep250

Disease: Cone-Rod Dystrophy and Hearing Loss
Identifier: DOID:9000732
Synonyms: CRDHL
Parent terms: is a cone-rod dystrophy; is a Hearing Loss
Child terms with annotated genes: Cone-Rod Dystrophy and Hearing Loss 1 (1); Cone-Rod Dystrophy and Hearing Loss 2 (1)
